Transcription factor: RBCK1 (RANBP2-type and C3HC4-type zinc finger containing 1)
Species: Homo sapiens
Database: ChEA3 tissue library, heart
Content: genes co-expressed with the factor in samples of this tissue

Co-expressed genes (300):
TMEM115, SLC38A10, SDF4, NCDN, TPD52L2, LMF2, TAX1BP3, AP2A1, TPRA1, SYDE1, ARSA, GAA, TMEM250, CHPF, RIC8A, GPR137, ZNF319, USP20, UBE2Z, TBC1D9B, TADA3, NAGLU, GNA11, CARD19, EFEMP2,
RHOC, GALNS, CD99, TSPAN17, LZTR1, CDC42EP1, IRAK1, CLSTN1, RFNG, INF2, BCAP31, IDUA, PLOD3, NADK, ZFPL1, SRPRA, CCM2, MGAT4B, STX5, TBC1D10B, GIPC1, CDIPT, AKT1S1, HDAC7, CYTH3,
CEP170B, TMEM222, MAN1B1, GNB2, VKORC1, TSPO, PIP5K1C, B4GALT2, GPX1, GPR108, AP2M1, DDX49, ARHGDIA, PMM1, NCKAP5L, PEF1, TMEM184B, RPS6KA4, CD151, BORCS8-MEF2B, CTSA, LGALS1, CTIF, ATP13A1, DGKQ,
PNPLA6, HPS1, EVI5L, SSH3, MAPK3, SNX33, NCLN, RELA, GSS, GMPPA, FAM234A, B3GAT3, LIME1, NFKBIL1, CYB561D1, ELOVL1, GRINA, SMPD2, BSDC1, YIF1A, AP2S1, QSOX1, TMEM150A, ATP6AP1, GUK1,
GRB2, MPG, SNAPC2, B4GALT7, CHMP1A, VPS26B, GLI4, SMPD1, SGSH, MYL5, PI4K2A, PEPD, CD320, GDI1, CANT1, SIRT7, CDC37, GFUS, P4HB, CLCN7, SLC35B2, GJC2, UBAC2, TMEM80, TESK1,
PARP3, SLC35C1, RABGGTA, AP5Z1, GHDC, TRMT2A, SCAMP4, RXRB, AUP1, GRN, SLC61A1, ZNF668, LY6E, YKT6, PTTG1IP, TSSK6, CDC42EP2, ZDHHC8, TRAPPC14, IKBKG, SLC66A1, MANBAL, C11orf68, ZDHHC5, MAP2K2,
TICAM1, TBC1D13, STX10, CLPTM1, COPS7A, TCTA, YIF1B, ACP2, LMAN2, JOSD2, TRADD, IQSEC2, PLXNB2, RABAC1, SLC27A4, SIRT6, RHOG, NAIF1, NPR2, TATDN2, MOGS, ABCA2, SIDT2, TBC1D10A, TMEM214,
JOSD1, CCDC71, EHD2, SCAF1, FAM50A, TMEM175, DXO, CPLANE2, ABCD1, STAT6, DCTD, RNPEP, FKBP8, SLC52A2, AP2A2, ABL1, PLPPR2, ZNF213, TSPAN4, SPRN, HRAS, SFXN3, ERGIC1, DRAP1, OSBPL5,
PPP1R18, UBTD1, SWI5, ANAPC2, ABCB8, TNFRSF1A, TM9SF1, CTTN, NAGPA, MAN2B1, GAK, LRP10, SZRD1, PRR14, NCSTN, DNAL4, RRAGA, GPAT4, RMDN3, PXDC1, BRMS1, ZFAND2B, RAB11FIP5, SIGMAR1, NDOR1,
RAB5C, RHBDF1, PCNX3, TYK2, SCAMP2, SELENOM, TECPR1, GPC1, RUSC2, PLOD1, SPHK2, NUCB1, CYB5R3, FLYWCH2, TFE3, TRIM3, SEC61A1, GPAA1, TOLLIP, ARL8A, RER1, SLC39A7, ZFYVE1, BLOC1S3, IP6K1,
SUMF2, RUSF1, EMP3, HDAC10, NAA10, VASN, SLC75A1, MED15, FRMD8, ARHGAP23, LDLRAP1, COPZ2, ORMDL3, SNX17, YDJC, ANKRD54, TMEM43, ABHD14B, PPARD, FAM53A, PIGZ, MAN2B2, PRAF2, PPM1M, CIDECP1,
R3HDM4, SCARF2, LRP5, PPP6R2, ABHD15, RNH1, RASA3, IFI27L2, UNC93B1, SLC39A3, SLC12A4, GPER1, ARFIP2, SHFL, AMOTL2, RETREG2, ZNHIT1, MARVELD1, NUMBL, CLBA1, SLC45A3, CBLN3, STARD3, MBD1, ZNF408
